Organism: Saccharomyces cerevisiae S288C
Source: Alliance of Genome Resources disease annotations
Evidence codes: IEA electronic annotation; ISS sequence or structural similarity

Associated genes (2):
- CAB5 (putative dephospho-CoA kinase): implicated, ISS based on COASY (Hsa) PMID:24360804
- CAB4 (putative pantetheine-phosphate adenylyltransferase): implicated via orthology, IEA based on COASY (Hsa), Coasy (Mmu), Ppat-Dpck (Dme)

Disease: neurodegeneration with brain iron accumulation 6
A neurodegeneration with brain iron accumulation that has material basis in autosomal recessive inheritance of mutation in the COASY gene on chromosome 17q21.2.
Identifier: DOID:0110740
Synonyms: COASY protein-associated neurodegeneration; CoPAN; NBIA6; Neurodegeneration with brain iron accumulation due to COASY mutation
Parent terms: is a autosomal recessive disease; is a neurodegeneration with brain iron accumulation
